negative regulation of protein transport (GO:0051224)
Danio rerio, FishEnrichr library GO Biological Process GeneRIF Predicted zscore

Set type: genes predicted for the term from their co-expression with genes already linked to it

Genes (73):
- sass6 (SAS-6 centriolar assembly protein)
- amotl2a (angiomotin like 2a)
- igf2bp1 (insulin like growth factor 2 mRNA binding protein 1)
- lamb1a (laminin subunit beta 1a)
- aurkb (aurora kinase B)
- ncapd2 (non-SMC condensin I complex, subunit D2)
- sec31a (SEC31 homolog A, COPII coat complex component)
- top2a (DNA topoisomerase II alpha)
- notch3 (notch receptor 3)
- fgfr1a (fibroblast growth factor receptor 1a)
- fzd7a (frizzled class receptor 7a)
- dld (deltaD)
- nog1 (noggin 1)
- racgap1 (Rac GTPase activating protein 1)
- wee1 (WEE1 G2 checkpoint kinase)
- panx1a (pannexin 1a)
- akt2 (AKT serine/threonine kinase 2)
- plxnb2a.1 (plexin b2a, tandem duplicate 1)
- gspt1l (G1 to S phase transition 1, like)
- rbpja (recombination signal binding protein for immunoglobulin kappa J region a)
- ctnna1 (catenin alpha 1)
- gpc4 (glypican 4)
- cemip2 (cell migration inducing hyaluronidase 2)
- vangl2 (VANGL planar cell polarity protein 2)
- ssrp1a (structure specific recognition protein 1a)
- smo (smoothened, frizzled class receptor)
- hmmr (hyaluronan mediated motility receptor)
- rock2a (rho-associated, coiled-coil containing protein kinase 2a)
- nusap1 (nucleolar and spindle associated protein 1)
- wnt5b (wingless-type MMTV integration site family, member 5b)
- plk1 (polo-like kinase 1 (Drosophila))
- ruvbl2 (RuvB-like AAA ATPase 2)
- wls (Wnt ligand secretion mediator)
- sulf1 (sulfatase 1)
- yap1 (Yes1 associated transcriptional regulator)
- tnpo2a (transportin 2a)
- elavl1a (ELAV like RNA binding protein 1a)
- pard6gb (par-6 family cell polarity regulator gamma b)
- prpf8 (pre-mRNA processing factor 8)
- jam3b (junctional adhesion molecule 3b)
- rab11a (RAB11a, member RAS oncogene family)
- ewsr1a (EWS RNA binding protein 1a)
- esco2 (establishment of sister chromatid cohesion N-acetyltransferase 2)
- ephb4b (eph receptor B4b)
- fgf3 (fibroblast growth factor 3)
- aspm (assembly factor for spindle microtubules)
- nucleolin (nucleolin multifunctional protein)
- ajuba (ajuba LIM protein)
- ism1 (isthmin 1)
- cad (carbamoyl-phosphate synthetase 2, aspartate transcarbamylase, and dihydroorotase)
- lama1 (laminin subunit alpha 1)
- ror2 (receptor tyrosine kinase-like orphan receptor 2)
- cers2b (ceramide synthase 2b)
- arf1 (ARF GTPase 1)
- foxc1a (forkhead box C1a)
- ncaph (non-SMC condensin I complex, subunit H)
- utp25 (UTP25 small subunit processor component)
- rarab (retinoic acid receptor, alpha b)
- sae1 (SUMO1 activating enzyme subunit 1)
- smarca4a (SWI/SNF related BAF chromatin remodeling complex subunit ATPase 4a)
- hells (helicase, lymphoid specific)
- ybx1 (Y box binding protein 1)
- rad21a (RAD21 cohesin complex component a)
- adar (adenosine deaminase RNA specific)
- kif11 (kinesin family member 11)
- slc2a10 (solute carrier family 2 member 10)
- metap2b (methionyl aminopeptidase 2b)
- heatr1 (HEAT repeat containing 1)
- anln (anillin, actin binding protein)
- alcamb (activated leukocyte cell adhesion molecule b)
- krt8 (keratin 8)
- efnb2b (ephrin B2b)
- slc16a1b (solute carrier family 16 member 1b)
